Sleep attack
Homo sapiens, Human Phenotype Ontology gene annotations

A sleep attack is a sudden, irresistable episode of sleep that occurs during waking hours.

Identifier: HP:0002330
Synonyms: Paroxysmal drowsiness; Sleep attacks
Parent terms: is a Excessive sleep

Genes with this phenotype in their diseases (1):
- HCRT (hypocretin neuropeptide precursor): narcolepsy 1 (OMIM:161400)
